Organism: Bos taurus
Source: Gene Ontology annotations
Aspect: biological process
Evidence codes: IEA electronic annotation; ISS sequence or structural similarity

Genes annotated directly (1):
- NDUFS4 (NADH:ubiquinone oxidoreductase subunit S4): involved in, ISS; IEA

Genes annotated directly: involved in, IEA (4):
DGKQ, DUOX1, PER1, VGF

Further genes annotated to more specific terms (24):
ITPR2, SLC26A3, HCN3, RAP1B, CRTC2, AKAP9, INPP5K, SLC5A5, A0AAF6YHR7, DMTN, AKAP6, CRTC3, HCN2, AQP8, CFTR, A0A3Q1NCE9, IGFBP5, WT1, HCN1, AQP1, RAP1A, KCNQ1, RAPGEF2, HCN4

GO term: response to cAMP
Any process that results in a change in state or activity of a cell or an organism (in terms of movement, secretion, enzyme production, gene expression, etc.) as a result of a cAMP (cyclic AMP, adenosine 3',5'-cyclophosphate) stimulus.
Identifier: GO:0051591
Synonyms: response to 3',5' cAMP; response to 3',5'-cAMP; response to adenosine 3',5'-cyclophosphate; response to cyclic AMP
Parent terms: is a response to purine-containing compound; is a response to organophosphorus; is a response to oxygen-containing compound
Child terms with annotated genes: cellular response to cAMP (24)
